Organism: Homo sapiens
Source: DoRothEA, low-confidence levels D and E
Confidence scale: A (highest, curated) to E (lowest, predicted from motifs or co-expression)

Confidence E, positive mode of regulation (406):
ABCC11, ABHD8, ABRA, ABTB3, ACOT1, ACOT2, ACTBL2, ADAM11, ADAM28, ADAMTS16, ADAMTS17, ADGRF5, ADGRL2, ADPGK, AGXT2, ALDH1B1, ANAPC15, ANKRD40, AOAH, AP1B1, APOBEC3B, APOC1, ARAF, ARFGAP2, ARFGEF1,
ARHGAP11B, ARHGAP42, ARHGEF28, ARHGEF3, ARPP21, ARSF, ART1, ASNS, ATG14, ATP6AP2, BACH2, BANK1, BCAS1, BCL2L2, BCL2L2-PABPN1, BICD1, BMAL1, BMP4, BMP5, BMPR1B, BNC2, BRCA1, C12orf42, C16orf78, C16orf96,
C22orf31, C22orf46P, CABS1, CADM2, CALML6, CARMIL1, CBLIF, CCDC120, CCDC85A, CCL8, CCNY, CD9, CDC37L1, CDH10, CDH6, CDIN1, CECR2, CELF2, CENPH, CEP112, CEP126, CEP290, CER1, CFAP53, CHD9,
CKMT1A, CKMT1B, CLCN5, CLDN17, CLEC4D, CMIP, CNGB3, CNOT6L, CNTLN, COXFA4L2, CPEB1, CPNE2, CRYL1, CSDC2, CSN1S1, CTIF, CTNNBL1, CYP2B6, DAAM1, DEAF1, DEPDC5, DIAPH3, DMRTA2, DMRTB1, DNAH6,
DNAJC21, DPH5, DPRX, DSC1, DUSP11, DUSP14, DUSP26, DYM, DYNC1I1, DZANK1, ECM2, EDAR, EGFLAM, EIF2AK4, ELP2, EMSY, ENTPD1, EPG5, ERG, EVL, FAM107B, FAM169A, FBXO7, FGFRL1, FHL2,
FILIP1, FREM2, FTO, GABRB3, GALNT6, GBE1, GC, GCK, GDF3, GJA4, GLIS3, GLYAT, GLYATL1, GLYATL3, GNAS, GNG11, GNG2, GPBP1L1, GPR174, GPR176, GPR83, GUCY2C, HADH, HAPLN1, HERC5,
HESX1, HIF1AN, HLA-DOB, HNF4A, HPX, IFT88, INO80, IPO11, ITGBL1, JMJD1C, KATNIP, KDM5C, KLHL31, KLHL34, KLHL4, KRT25, KRT28, KRT73, KRTAP3-1, LDLRAP1, LHFPL2, LILRA1, LIN28B, LIPI, LMO1,
LMO3, LPAR4, LRRC69, LUC7L, LZTS2, MAP2K7, MAP4K2, MAPDA, MCCC2, MED24, MEP1A, METTL2A, MINPP1, MMP19, MPP2, MRLN, MROH2B, MRPL38, MRPS30, MS4A4A, MTERF3, MTHFD2L, MUCL1, MYBBP1A, MYH7B,
MYO18A, MYT1L, N4BP2L2, NADK, NAT2, NAV2, NCOR1, NDUFV3, NEDD4L, NLRC5, NLRP11, NOL4L, NOP14, NTRK2, NUBP1, NUCB2, NUFIP1, NUMB, OFD1, OR5AR1, OR5H1, OR8H1, OR8H2, OR8H3, OR8K5,
OR9G4, ORC3, OSBPL9, OTX2, PALMD, PAN2, PAPLN, PARK7, PARP6, PATJ, PDHB, PDPR, PHF14, PIK3C2A, PIWIL2, PKNOX1, PLAC9, PMAIP1, PMCH, PMEPA1, POLR1E, POLR2B, POM121C, POU6F1, PPEF1,
PPFIBP2, PPP1R36, PPP6R3, PRAMEF12, PRDM1, PRKAR1A, PRKCH, PRL, PRODH, PTP4A1, PUM2, PUS10, PYROXD1, RAB3B, RAB40B, RAD51AP2, RALGAPB, RBFOX1, RBFOX3, RBM39, RCAN1, RCAN2, RCBTB2, RGPD4, RHOH,
RIC1, RIGI, RMDN2, RNF19A, RNF216, RNF43, RPS6KA3, RTN1, RUFY3, RUNX1, S100PBP, SACS, SCFD1, SCN11A, SDAD1, SEC31A, SERINC2, SERPINB9, SEZ6L2, SFN, SGCG, SHQ1, SKOR2, SLC17A1, SLC17A2,
SLC1A6, SLC20A2, SLC24A1, SLC35A3, SLC35G1, SLC39A6, SLC8A1, SLF1, SLFN12L, SMARCAD1, SMC5, SMIM7, SORBS1, SP7, SPG11, SPMIP8, SPOCD1, SPRYD4, SRM, STARD3NL, STK3, STK38L, STON1, STON1-GTF2A1L, SULT2B1,
SUN5, SYK, SYNE2, TAP2, TAS2R1, TAS2R8, TBC1D16, TBCD, TBCK, TECRL, TENM4, TEX13A, THAP5, THAP7, THRA, THSD7A, TLE6, TMEM184A, TMEM201, TMEM260, TMEM273, TMEM64, TMEM94, TNFRSF9, TNFSF11,
TNPO1, TNS4, TOGARAM2, TOX2, TPCN2, TPH2, TRGC1, TRIM39, TRMT9B, TRPM1, TSC22D1, TTC23L, TUT7, U2AF2, UBAC2, USP18, USP48, USP6NL, USP7, UTP4, VRK2, VWA8, WDR93, WFDC10A, WFDC2,
WLS, XPA, YIPF7, YME1L1, YPEL2, YY2, ZC3H13, ZC3H4, ZC4H2, ZFHX4, ZFP36L1, ZFX, ZMPSTE24, ZNF132, ZNF304, ZNF385D, ZNF410, ZNF479, ZNF488, ZNF540, ZNF567, ZNF571, ZNF599, ZNF619, ZNF638,
ZNF784, ZNF85, ZNF865, ZPLD1, ZSCAN21, ZSCAN4

Transcription factor: VAX2 (ventral anterior homeobox 2)
